Phenotype: abnormal reproductive system development
Species: Mus musculus
Database: Mouse Genome Informatics, Mammalian Phenotype annotations of single-gene genotypes
Description: developmental anomaly of any of the organs involved in the reproductive system
Identifier: MP:0003936
Parent terms: is a abnormal reproductive system morphology
Child terms with annotated genes: streak gonad (1); ovotestis (5); persistent cloaca (2); abnormal vagina development (3); abnormal uterus development (14); abnormal ovary development (9); abnormal testis development (36); abnormal gonad rudiment morphology (2); abnormal prostate gland development (9); abnormal genital tubercle morphology (7); abnormal seminal vesicle development (9); abnormal endometrial gland development (4)

Genes whose perturbation gives this phenotype (12):
- fit5: fit5<1R>/fit5<1R>
- Kif7 (kinesin family member 7): Kif7<b2b2254Clo>/Kif7<b2b2254Clo>
- Insl3 (insulin-like 3): Insl3<tm1Imad>/Insl3<tm1Imad> PMID:10319319
- Lhfpl2 (lipoma HMGIC fusion partner-like 2): Lhfpl2<vgim>/Lhfpl2<vgim> PMID:26964900
- Wnt4 (WNT family member 4): Wnt4<tm1.2Boer>/Wnt4<tm1.2Boer> PMID:20371632
- Dmrt3 (doublesex and mab-3 related transcription factor 3): Dmrt3<tm1Hgc>/Dmrt3<tm1Hgc> PMID:17803355
- sims: sims/sims
- Rdh10 (retinol dehydrogenase 10 (all-trans)): Rdh10<trex>/Rdh10<trex> PMID:17473173
- Cyp26a1 (cytochrome P450, family 26, subfamily a, polypeptide 1): Cyp26a1<tm1.1Ptk>/Cyp26a1<tm1.1Ptk> PMID:11157778
- Ggt1 (gamma-glutamyltransferase 1): Ggt1<tm1Zuk>/Ggt1<tm1Zuk> PMID:8755578
- Foxp3 (forkhead box P3): Foxp3<m1Btlr>/Y
- Scrib (scribbled planar cell polarity): Scrib<tm1.2Phum>/Scrib<tm1.2Phum> PMID:21965329

Further genes annotated to more specific terms (85):
Acvr2a Adgrg1 Akap9 Atm Bhlha15 Bmi1 Bmpr1b Brip1 Cdkn1c Cep63 Clcn2 Cpeb1 Csf1 Cyp19a1 Cyp7b1 Dact1 Dh Dhh Dmrt1 Dmrtc2 Efnb2 Esr1 Fbxo38 Fgf9 Fgfr2
Fkbp4 Foxc1 Fshr Gadd45g Gas2 Gdf7 Greb1l Hhat Hoxa10 Hoxa13 Inha Kif18a Kiss1 Kpna1 Lactb2 Lef1 Lgals3 Lhcgr Lhx3 Lrp2 m6Anu m7Anu Map3k4 Mks1 Nedd4
Nkx3-1 Nog Nr0b1 Nr5a1 Pax8 Pbx1 Pgr Plekha1 Psmc3ip Ripk4 Rln1 Ror2 Rspo1 Safb Sall4 Sestd1 Sfrp1 Sgpl1 Sgta Sh2b1 Sirt1 Slc14a1 Smad1 Smpd3 Sp8
Spo11 Sry Tcf21 Timp1 Tmprss6 Trp63 Wnt5a Wnt7a Wt1 Zfpm2
